# regulation of penile erection

Organism: Homo sapiens
Source: Harmonizome dataset GO Biological Process Annotations 2015
Set type: biological process

Any process that modulates the rate, frequency or extent of penile erection. Penile erection is the hardening, enlarging and rising of the penis which often occurs in the sexually aroused male and enables sexual intercourse. Achieved by increased inflow of blood into the vessels of erectile tissue, and decreased outflow. (Gene Ontology, GO_0060405)

Genes (8):
ADA, CNR1, DRD4, EDNRB, OXT, OXTR, P2RY1, VIP

Link: http://amigo.geneontology.org/amigo/term/GO:0060405
